# gamma-tubulin binding

Organism: Candida albicans SC5314
Source: Gene Ontology annotations
Aspect: molecular function
Evidence codes: IBA biological aspect of ancestor

Binding to the microtubule constituent protein gamma-tubulin.

Genes annotated directly (2):
- SPC97: enables, IBA
- SPC98 (Spc98p): enables, IBA

Identifier: GO:0043015
Synonyms: gamma tubulin binding
Parent terms: is a tubulin binding
